Organism: Arabidopsis thaliana
Source: UniBind robust binding sites
Method: ChIP-seq peaks with a well-placed motif match, within 1000 bases of a transcription start site

Genes with a site, most supported first (2883):
AT1G01260, AT1G02350, AT1G02660, AT1G02670, AT1G04433, AT1G05835, AT1G05870, GAUT6, bZIP52, SMO2-1, ECA4, ACHT4, AT1G11960, AT1G11970, MIR8166, RTFL17, AFP2, AT1G05037, ELF5A-1, AT1G05133, GAI, AT1G05197, TPL, AT1G16290, GAPCP-2,
AT1G05257, UP6, AT1G16740, AT1G16850, AT1G19310, ERD10, AT1G20460, AT1G20870, AT1G20875, AT1G21590, AT1G22060, UGT85A2, MYB3, AT1G06053, AT1G27990, GTL1, AT1G52950, PUB19, AT1G62370, AT1G62420, TMK1, AT1G67590, ATTPS6, BBX27, AT1G08993,
AT1G68670, AT1G69570, AT1G72290, EXO70D1, AT1G73120, AT1G73130, AT1G73480, MPK15, AT1G74450, AT1G74770, AT1G74780, AT1G74840, AT1G09537, AT1G75170, AT1G09557, CKX5, AT1G75800, AT1G76878, BEH4, CYP79C1, RHA2B, AT2G04015, TOM3, AT2G03040, AT2G18090,
PHYB, AT2G23790, AT2G25460, AT2G26690, AT2G26692, GLYI8, CXIP4, AT2G28920, LBD13, CYS2, AT2G31981, CIPK13, AT2G34186, AT2G34190, PHT4;2, AT2G08935, AT2G38510, AT2G09140, AT2G40270, FER4, AT2G40310, AT2G41150, AT2G42365, AT2G09405, PAR1,
SSI2, AT2G45610, AT2G45820, BAM7, ROPGEF4, ABIL1, PRR9, AT2G47780, TMAC2, MEE31, STE1, AT3G01225, MCC1, HSFA1E, RCI2B, AT3G01885, AT3G08030, AT3G10974, AT3G10980, AT3G02425, AT3G11490, AT3G02605, BRG3, WIP3, AT3G02895,
AT3G15200, AT3G03035, AT3G03045, AT3G17580, JAZ3, AT3G18530, PUB29, BUB3.1, AT3G20640, NF-YA9, IAA2, TDR1, DVL21, HGL1, AT3G23910, BAM1, AT3G23930, ALDH2C4, AT3G24840, AT3G24929, AT3G27680, LHCB2.3, AFP3, NIT1, TET3,
AT3G07295, TCP14, PYE, WNK3, BEH1, AT3G50800, MYB27, UMAMIT6, AT3G54000, AT3G08405, AT3G54500, AT3G54510, AT3G55240, P5CS2, SCE1, PAR2, AT3G09365, AT3G09685, AGP20, AT3G61960, PIL2, AT3G62630, AT3G62640, AT4G01245, AT4G01400,
AT4G01410, FBS3, PSBQ-2, HSD5, AT4G13540, CYP702A3, AT4G16500, AT4G16510, AT4G17420, AT4G19390, MIR168a, IRT1, AT4G07105, BTI1, AT4G25260, SAP10, AT4G25390, SLK1, SHV3, BBX28, AT4G30490, AT4G30500, AT4G08665, CIB1, AT4G34540,
PIRL4, AT4G35850, AT4G36770, AT4G09485, AT4G09495, KAI2, AT4G37480, AT4G09855, PLS, AT4G39404, AT4G09865, TPPH, AT5G00735, AT5G00740, FHL, AT5G02580, AT5G03140, AT5G04090, AT5G05965, AT5G06930, AT5G06970, AT5G06980, AT5G01275, DGK1, AT5G01475,
TCP11, CYP78A7, AT5G10740, AT5G10745, AT5G01925, AT5G12043, AT5G13100, SIG4, AT5G14690, LNG1, SP1L4, AT5G16210, AT5G18650, AT5G18910, AT5G18920, AT5G20700, AT5G03325, AT5G03335, AT5G23280, AT5G03785, AT5G03955, AT5G25290, AT5G27920, AT5G04685, AT5G37620,
AT5G39240, MIR166e, AT5G41908, AT5G06985, AT5G06995, AT5G49100, AT5G50175, OLEO3, ATTPPA, AT5G52980, AT5G52990, BBX29, MAPKKK15, AT5G08645, GNC, AT5G57410, AT5G08745, AT5G08755, AT5G08775, P1R1, PMR5, PSY1, AT5G58660, AT5G09040, AT5G61997,
AT5G09060, BAG7, AT5G62400, AT5G09085, HA11, AT5G09170, SNRK2.5, AOX2, AT5G64220, AT5G65300, AT5G65305, AT5G66580, AT1G01100, IQD18, TBL25, LEA14, AT1G01490, ASG4, BPS1, ATAF1, AT1G04043, AT1G01830, AT1G01840, ARK2, SPL8,
GA2OX6, AT1G02990, SPI, AT1G03590, PSB27, AT1G03610, ABCI19, AT1G03982, AT1G03990, ABCC5, AT1G04243, AT1G04770, ZIP5, AT1G06070, GSK1, AT1G04453, TPS7, LSH6, MAPKKK13, HAI2, AT1G07580, AXS2, CPNIFS, ENODL18, GolS3,
AT1G04697, AT1G09390, AT1G10090, PUB18, AT1G04823, AT1G10850, AT1G11210, AT1G11820, AT1G04913, AT1G11880, SEC22, ACR8, AT1G12510, RAV1, AOC4, AT1G13640, AT1G05067, AT1G05073, AT1G15120, WAKL4, RAD23A, AT1G18740, AT1G19110, AT1G19210, ARF19,
PARVUS, AT1G19490, AT1G19530, SMT2, AT1G20890, AT1G21050, AT1G05653, AT1G21326, AT1G22430, FRO3, RSZ21, LGT9, AT1G25275, TLP10, DYL1, LCR31, NUDX15, AT1G29000, AT1G30690, BRX, PRK, AT1G32650, AT1G06607, AT1G06627, AT1G06633,
AT1G32920, NAC014, NPQ4, AT1G07347, AT1G47310, DGAT3, AGO1, AT1G49500, AT1G07573, AT1G50450, RABG3d, AT1G53460, MSL4, AT1G53560, AT1G54217, AT1G55210, UKL3, AT1G56220, CRT1a, ATB2, AT1G60720, AT1G08583, AT1G62950, CYP86A7, MAKR2,
ENODL8, CDI, AT1G66890, LBD40, AT1G67900, AT1G68620, RTFL15, MGP3, AT1G69000, BIM2, RPK1, AT1G69800, AT1G69890, AT1G70750, GDPD4, AT1G71520, ABCG25, ERO1, AT1G72820, AT1G73390, NUDT21, MIR159a, AT1G09417, TRM4, AT1G74490,
GASA6, TIFY10B, BBD1, AT1G75490, AT1G75810, ERD14, AT1G76600, GT2, AT1G77290, AT1G77480, TAPX, AT1G09773, AT1G78040, MSL6, BRG2, GAPCP-1, AT1G80280, AT1G80290, PIN4, AT2G01422, AT2G01480, PLPB, AT2G03020, LACS8, AT2G05786,
AT2G05790, AGP9, GH3.1, AT2G06705, AT2G16594, AT2G16595, EXL5, TPS11, AT2G18840, HA1, AT2G19180, AT2G19460, MUR3, AT2G20515, FLA6, AT2G20670, AT2G21520, AT2G22790, AT2G22807, AT2G23118, GH3.3, ICK1, ASG1, AT2G24280, AXS1,
TUB7, ENOC, AT2G30150, NET4B, AT2G30780, AT2G31005, AT2G31010, AT2G08435, AT2G31390, AT2G32970, ATP3, RLP26, AT2G34930, VSR5, PGSIP7, AT2G08775, AT2G35880, EDA12, AT2G08780, AT2G36220, FHY1, LTP2, MLO12, ABCG1, MTP11,
RPL23AA, AT2G09050, ABCB6, AT2G09070, AT2G09075, AT2G39805, HOS1, AT2G39950, HSPRO2, KT2, EXPA8, ERS1, AT2G09215, EEL, WIH2, ERD15, AT2G41760, PGAZAT, AT2G41870, AT2G42040, AT2G09335, MAX2, AT2G09445, AT2G09450, AT2G43500,
AT2G44280, PEN2, AT2G09535, AT2G44660, AT2G09590, AT2G09585, AT2G44920, LBD18, AT2G09635, AT2G09630, AT2G45590, AT2G09655, AT2G45685, AT2G45730, PEX11D, DTA2, AT2G46160, GBF3, AT2G46290, AT2G46300, AT2G46308, CRF5, SPA1, AT2G46360, AT2G09730,
ROPGAP3, UPB1, AT2G09915, AT2G47630, ALG3, TSPO, AT2G48020, AT3G01005, AT3G01360, CFM2, AT3G01490, AT3G01516, SRG3, AT3G01075, AT3G02120, SAMDC, RAD23C, LBD41, AT3G03210, AT3G03680, AT3G03790, ACP1, INVH, AT3G05830, TBL10,
AT3G06085, AT3G06125, ACLB-1, AT3G66652, AT3G06770, AT3G01895, AT3G06780, AT3G06868, AT3G07470, AT3G07480, PIP5K6, AT3G08636, AT3G08640, ATSIK, AT3G08890, AT3G08960, ATERDJ3A, PAH1, AT3G09570, AT3G09690, AT3G10090, AT3G10260, SCPL49, AT3G10415, SPD1,
AT3G11415, AT3G02395, FLA18, AT3G11770, ANT1, UBP13, FAD2, AT3G12590, NUDT16, AT3G13310, AT3G13510, PRA8, MIR823, AT3G14067, NCED3, NTMC2T6.2, AT3G14595, AT3G14890, HCF243, AT3G15250, AT3G15251, IAA19, AT3G15548, AT3G15550, AT3G15770,
MFP1, AT3G16010, PDX1.2, AT3G16850, AT3G03455, AT3G17770, AT3G17780, WOX1, MPK9, AT3G03635, AT3G18170, WNK6, ACT2, PMT5, AT3G19540, PUT5, AT3G19560, PUM5, AT3G20340, AT3G22440, IAA7, GFAT, AT3G04805, AT3G24750, RTFL16,
EDF3, CYP71B23, AT3G26440, AFB2, AT3G27590, AT3G45230, AT3G45730, AT3G48390, CXE12, AT3G50910, AT3G51230, F3H, AT3G51370, AT3G51670, AT3G51950, AT3G53170, NodGS, AT3G53380, AT3G53390, AT3G53980, AT3G54190, AT3G54200, AT3G54460, BME3, PDIL1-3,
AT3G55570, SZF1, FER3, AT3G56350, AT3G56360, CAM3, AT3G58060, AT3G09095, BZIP61, AT3G58640, DL1E, AT3G60200, AT3G09415, AT3G09425, AT3G09435, AT3G60960, BRH1, LHCA2, AT3G61680, AT3G61826, AT3G61829, ARF18, AT3G62650, AT3G62695, GID1B,
AT3G63340, AT-HSFA7B, AT4G03585, AT4G00810, GBF2, AT4G03010, PETC, SRF3, AT4G04625, PUX4, NDB2, AT4G09035, MPK5, AT4G11800, AT4G05965, AT4G12130, AT4G12690, AT4G13180, AT4G14420, AT4G14490, AT4G14500, AT4G14548, APS3, ABCG30, ABCG42,
AT4G06335, OPT3, AT4G16490, RGF6, G3Pp4, AT4G17560, AT4G17670, SSP4b, AT4G18150, AT4G18230, SS4, MRH1, BIN2, BEH3, AT4G18920, AT4G19130, AT4G19140, SPHK2, SPHK1, AT4G22730, ACR7, AT4G23050, AT4G23440, AT4G23620, AT4G23840,
AT4G07235, AT4G07240, SHD, AT4G24920, CRF4, AT4G28240, PSB28, YUC8, DER1, AT4G29780, AT4G30410, AT4G08305, AT4G30650, AT4G30660, AT4G08355, AT4G30790, AT4G31070, AT4G31075, AT4G31080, AT4G31270, AT4G31280, AT4G31290, AT4G32480, AT4G32870, AT4G33467,
AT4G33490, ABF3, CAD5, ALDH3I1, AT4G08965, AT4G34320, AT4G34760, AT4G34790, AT4G09065, CAT2, HCF244, AT4G35720, LTO1, SEN1, AT4G36010, AT4G36370, PMT6, AT4G09365, HVA22K, BEH2, AT4G09415, AT4G09445, ACD2, AT4G37240, BRU6,
LBD39, AT4G09515, ACA2, AT4G09705, GRP2, SAUR15, BZS1, SHL1, AT4G39630, GGT1, AT5G01542, FER1, AT5G00785, AT5G01760, AT5G01790, AT5G01800, AT5G01880, AT5G01881, SIS, AT5G02530, SGR9, PRR7, AT5G02815, RHL2, AT5G00880,
AT5G02830, LCL1, AT5G03370, AT5G04550, SIR, CEV1, AT5G05180, AT5G05250, PYL5, AT5G06040, AT5G07080, XBAT33, AT5G07770, AT5G08139, AT5G08350, PELPK2, GRF6, HK5, HY5, AGP15, ZIF1, AT5G13760, TBP1, EXO70C2, NAC084,
AT5G15040, AT5G15265, AT5G15950, AT5G16120, AT5G16200, AT5G02835, AT5G02855, SAUR19, NSH3, AT5G02985, AT5G03005, TSC10B, AT5G20190, AT5G21940, RHF2A, NAC089, AAE17, AT5G24130, DGR2, AGL93, RBCS3B, AT5G39560, AT5G39570, GDPD2, AT5G41460,
AT5G41810, AT5G43020, RD21B, AT5G43620, AT5G44060, AT5G44063, CIPK20, AT5G06785, KAT1, LON2, AT5G06935, AT5G06945, HAT2, AT5G07005, AT5G47380, AT5G47420, AT5G07015, NF-YB2, BBX8, AT5G48540, HINT3, AT5G49170, AT5G49280, AT5G50970, AT5G52430,
HCF106, BETA-OHASE 2, AT5G52580, AT5G53220, AT5G53270, PDV1, CRF3, AT5G08175, AT5G54300, AT5G08215, PDC2, AT5G54970, VTC5, NHX3, AT5G57610, AT5G08840, AT5G58570, AT5G58575, TRP1, AT5G08975, AT5G61310, CNX1, APO3, AT5G61940, AT5G09035,
GT18, AT5G09055, EB1B, NAC102, AT5G64170, AT5G64180, DIT2.1, GCH, AT5G64430, AT5G09200, AT5G09205, AT5G64780, AT5G64790, GRF8, AT5G65440, AT5G09405, GTE7, AT5G65920, AT5G66080, AT5G66090, HIPP27, AT5G09605, AT5G09615, MAN7, AT5G66590,
AT5G66607, DAR7, AT5G09645, DAR6, SNRK2.3, AT5G67200, AT5G09855, MYBR1, CGLD27, KCS1, CIPK9, ETC1, AN, PIP1C, AT1G01630, SPPL4, AT1G01990, GAE2, AT1G02180, AT1G02190, NAC004, HFR1, AT1G02813, AT1G02816, NLA,
TPK1, MCCA, AT1G03290, 2A6, AHP5, NET3A, AT1G03720, AT1G04207, AT1G03730, SOM, ERF10, AT1G03810, PHB2, FLA9, AT1G04000, SHY2, ERS2, ERF14, AT1G04500, AT1G04570, HCAR, AT1G04778, AT1G04297, AT1G04327, AT1G04333,
AT1G05087, MAPKKK18, UGT75B2, AT1G05550, 5PTASE13, AT1G04407, AT1G04427, AT1G05783, AT1G05785, AT1G05805, AT1G06002, PDS1, AT1G07135, AT1G07500, ftsh10, AT1G07520, DSI-1VOC, AT1G07660, NF-YC10, AT1G07985, GATA11, H2AXA, AT1G08890, ERD6, NIMIN-3,
AT1G09421, GLP5, BCAT-2, AT1G10140, SK18, AT1G10400, AT1G10410, AT1G10740, AT1G10745, SEX1, MLO4, AT1G11010, AT1G11020, AT1G11440, AT1G04873, SS3, GLX1, AT1G12150, AT1G12160, AT1G12211, RPS5, PP2-A12, RBL6, AT1G12760, AT1G12805,
AT1G12810, AFB3, AT1G12845, ERF1-2, RSH2, AT1G12990, CYP71B7, AT1G05003, AT1G05007, AT1G14010, AT1G14020, AT1G14120, AT1G14190, SBH2, UTR3, AT1G05077, APK2A, IQD28, AT1G05107, AT1G14600, AT1G14640, AT1G14930, AT1G15175, AT1G15180, AT1G15320,
AT1G15330, AT1G15670, AT1G15757, AT1G05207, LHCB6, AT1G15825, AT1G15830, AT1G05213, WAKL5, AT1G16840, CYP72C1, UBP15, CAT8, AT1G17145, AT1G17300, UBP1B, AT1G17620, AT1G18030, AT1G05373, AT1G05377, EPR1, BEE1, AT1G18460, MYB51, ICS2,
AT1G18910, AT1G18940, AT1G18990, AT1G05473, JAZ1, AT1G05477, AT1G19330, AT1G19340, RRA3, AT1G19460, AT1G19650, AT1G19660, AT1G19970, AT1G19980, TUB5, AT1G20015, AT1G05527, AT1G20070, AT1G20250, VAB3, COR47, AT1G20670, HMGB3, AT1G20770, SAUL1,
SPL14, WAK2, AT1G21400, AT1G21510, AT1G21730, AT1G21738, AT1G21740, AT1G21835, p24delta5, AT1G21920, AT1G05727, AT1G22180, AT1G22520, AT1G22600, AT1G22610, A/N-InvD, AT1G22660, RABG3B, GI, AT1G22882, CSLA03, AT1G23710, AT1G24000, ARL1, AT1G24600,
ZFP7, ASB1, AT1G25230, AT1G25400, CLE43, TEM1, EXPA10, AT1G26790, AT1G26850, AT1G26920, AT1G26921, KDR, AT1G27050, AT1G06047, AT1G27200, AT1G06083, AT1G27300, AT1G27330, STZ, GH3.17, AT1G28135, AT1G28260, AT1G28265, AT1G06147, RLP4,
GRX480, AT1G28660, AT1G28680, TBL38, WRKY65, AT1G29290, ERD2, COR314-TM2, COR413IM1, AT1G06297, AT1G06303, AT1G29980, AT1G30050, NUDX25, AT1G30440, AT1G30630, AT1G30640, AT1G06373, AT1G31410, FEI1, ACBP6, AT1G32127, AT1G06527, AT1G06533, HSFA1D,
FdC2, AtLEA4-1, AT1G32690, AT1G33055, AT1G33170, AT1G33590, AT1G06677, AT1G33610, EPF2, AT1G34630, GRF11, AT1G34770, AT1G35350, AT1G35430, AT1G35510, ACC1, AT1G40104, AT1G42480, FBP, ALDH3H1, CH1, AT1G46554, RAP2.1, AT1G47130, AT1G07323,
AT1G47380, AT1G48510, GH9C1, AT1G48953, AT1G48960, AT1G49225, AT1G49580, RBP47A, ICK5, AT1G49730, AT1G49740, AT1G50575, AT1G50580, AT1G50630, AT1G50659, AT1G50660, AT1G07693, AT1G50890, GDC1, AT1G51130, AT1G52315, AT1G52343, AT1G52347, AT1G52750, NAM,
AT1G07843, NAC019, AT1G53163, AT1G53180, RPT1A, PME1, EXO70D2, ALDH7B4, AT1G54110, AT1G54120, AT1G54860, AT1G54870, FRUCT5, PLDEPSILON, PRA7, AT1G55340, AT1G55530, AT1G55805, AT1G55840, NAC1, AT1G56130, AT1G56140, AT1G08097, AT1G56233, SAR1B,
AT1G56423, ZIP4, GolS2, AT1G56660, AT1G56680, AT1G08143, AT1G56720, BCA6, RLP9, SAB, AT1G58265, AT1G58410, ALA3, AT1G59910, ARL2, AT1G60010, IRT3, AT1G61100, FBS1, SD1-29, AT1G61640, AT1G61780, AT1G61790, AT1G62190, AT1G62410,
AT1G08573, CuAO1, AT1G62870, AT1G63720, TOPP3, DAA1, AT1G64120, AT1G64130, AT1G64405, AT1G64460, MGL, BDG1, AT1G64910, AT1G65110, SCRL2, XTH17, CBSX6, AT1G65720, YSL7, AT1G65830, cICDH, CML23, MIR163, LIG6, AT1G66780,
AT1G08883, TRM22, AT1G67050, LINC1, AT1G67238, AT1G08923, AT1G67310, SUFE2, AT1G67880, IDD14, CRF10, AT1G09033, AT1G09037, AT1G69050, AT1G69252, AFP1, PDCB4, ZFHD1, SBH1, AT1G69760, AT1G70200, AT1G09173, AT1G09177, AT1G70949, AT1G70950,
AGL12, CK1, AT1G09287, AT1G09293, AT1G09307, JAZ6, AT1G09327, AT1G72600, AT1G09337, AT1G72760, HAB1, NF-YA3, AT1G09363, AT1G73020, VPS46.2, GTE3, AT1G73160, AT1G73885, TAF2, CLE13, AT1G73970, SS2, HSP101, AT1G74320, AT1G74510,
IQD31, TRZ1, AT1G74800, AT1G74929, ORA47, AT1G75060, AT1G75070, AT1G09543, AT1G75360, bZIP44, AT1G75400, UBC16, AT1G75530, AT1G09577, CLV1, AT1G76240, AT1G76290, SmD3, SKP2B, AT1G77280, AT1G77500, AT1G77640, AT1G77880, AGL67, AT1G78070,
AT1G78140, AT1G78150, AT1G09793, AT1G78230, AT1G78250, AT1G09803, GRF2, AT1G78420, SPS1, LZF1, TBL42, AT1G78850, AT1G09833, AT1G78860, AT1G78895, VHA-A, AT1G78995, AT1G79090, AT1G79100, AT1G79103, ECT8, NUA, AT1G79290, AT1G79300, MC7,
MC4, EMB1135, OCT5, SYP52, AT1G79630, AT1G09897, RAD23B, AT1G79660, AT1G09907, WRI4, ENODL7, BAC2, AT1G79910, PP2-B11, AT1G80440, NHO1, AT1G09977, AT1G80520, AT1G80610, AT1G80620, AT1G80630, AT1G80640, J8, RPI2, AT2G01300,
At17.1, RGA1, EMB975, AT2G04125, ATMAP65-6, IDD4, AT2G04185, AT2G02720, UTR1, AT2G04335, SPP, AT2G03240, AT2G04505, AT2G03300, AT2G03505, AT2G03550, SPR1, AT2G04545, AT2G03700, AT2G04680, AT2G04690, AT2G05160, AT2G04885, AT2G05518, AT2G05540,
AT2G05920, RIPK, AT2G07042, AT2G08986, AT2G10940, AGT, AGL44, AT2G14878, FUT4, AT2G15580, AT2G15950, AT2G15960, AT2G06615, AT2G16340, AT2G16365, AT2G16380, MYB7, PIP2;8, AT2G17280, AT2G06945, AT2G06955, STY8, HK1, CSP3, VND1,
AT2G18070, MPK7, AT2G18193, HBI1, AT2G18310, AT2G18320, HB24, AT2G18735, AT2G18740, AT2G18940, HPT1, AT2G18969, ACO1, AT2G19660, AT2G19780, OZF1, AT2G20250, PSAE-2, PIA1, AT2G20635, MAN2, AT2G20830, AT2G20835, AT2G20930, AT2G20940,
AT2G20950, MCM10, SYTA, AT2G21300, SAE2, APL4, RD2, RKP, AT2G22080, PLAT2, AT2G22180, AT2G22426, NAI1, GRF1, AT2G22880, AT2G23120, NRAMP3, WRKY15, AT2G23321, AT2G23440, XLG1, AT2G23755, AT2G24130, AT2G07975, AT2G07985,
AT2G24625, AT2G25430, EBF1, AT2G25520, AUR2, AT2G25890, AT2G25964, PIP5K3, AT2G26515, AR781, PID2, AT2G27180, OTLD1, AT2G08210, AT2G27830, AT2G08230, ABCG3, AT2G28230, AT2G28240, ALB3, GSTU6, GSTU5, AT2G29452, AT2G29500, AT2G29510,
AT2G29654, AT2G29660, UGT71D1, AT2G29735, UGT71C2, ELF4-L1, AT2G30020, SIP4, AT2G30362, TPP, ERF15, AT2G31580, AT2G31585, UGT74D1, AT2G31940, AT2G32110, AT2G32210, AT2G32220, AT2G32235, AT2G08535, RLP22, ZFN2, AGO6, COP1, AT2G33350,
BUBR1, GALS1, EMB3113, AT2G33847, AT2G34010, AT2G34080, AT2G34360, CYP710A1, PID, AT2G34655, AT2G08700, AT2G08705, EDA18, AT2G08715, RPA, IKU1, AT2G08735, bZIP16, AT2G35540, FEI2, MOR1, AT2G08750, AT2G35680, ACX5, AT2G35730,
AT2G35760, AT2G35910, PUB23, AT2G36026, AT2G36030, ABS2, ABI5, AT2G36280, URH1, AT2G36470, AT2G36580, GAMMA-TIP, MAT3, AT2G08845, TKI1, AT2G37050, AT2G08860, TTG2, AT2G37290, AT2G37520, AT2G37530, AGD7, ORC2, AS1, EXP3,
AT2G37750, AKR4C8, AT2G37975, AT2G37980, AT2G38180, PYL4, AT2G08955, MIR390a, AT2G38465, CIPK22, MVD1, AT2G39170, CCR2, AT2G09015, AT2G09020, AT2G39360, AT2G09060, AT2G09065, RCA, AT2G39865, AT2G39870, AT2G39920, ISA1, AT2G39980, AT2G40004,
AT2G40008, AT2G40230, AT2G40400, ASG8, AT2G40530, AT2G40640, ATG18C, MYBC1, AT2G09210, AT2G41020, AT2G09225, AT2G41105, CAM2, SIB2, BHLH100, AT2G41515, TPR15, ACA4, AT2G41890, OXS2, AT2G09355, AT2G09360, AT2G09365, AT2G42320, AT2G42770,
AT2G42780, RLP29, PDF1, AT2G42900, AT2G42910, AT2G42970, AT2G42975, AT2G09410, PIF4, AT2G43120, AT2G09420, ARA4, AT2G43140, AT2G43320, INT1, AT2G43340, AT2G43390, ETFQO, IQD14, AT2G43700, AT2G09500, AT2G43780, MPK6, LSM6B, ARL,
AT2G44360, AT2G09530, AT2G44500, RAB6A, MTACP-1, AT2G44730, AT2G44735, AT2G44770, DAD1, AT2G44940, SAUR36, GAE4, BEN1, AT2G09620, AT2G09625, AHL22, AT2G45670, TCP9, AT2G45720, AT2G45910, PIP1B, AT2G46000, BRM, UBC6, AT2G46170,
MIR159c, LRB1, AGP16, PI4K GAMMA 4, AT2G09725, AT2G46520, AT2G46535, AT2G46640, AT2G09750, AT2G09755, CRK3, ZAT, CCA1, AT2G09780, ABCB4, AT2G47010, MIR408, SDR3, SDR5, GolS1, AT2G09935, AT2G47560, GSTF8, AT2G47820, DEG2,
AT2G48000, RKF3, AT3G01310, VMA10, AT3G01400, LSF1, AT3G01513, PPT2, AT3G01560, AT3G01690, AT3G01750, AT3G01055, AT3G01820, AT3G01830, CYP94B2, WRKY45, LNG2, AT3G02315, AT3G02320, ICME-LIKE2, AT3G02715, DJ1D, IPP2, AT3G02790, GASA5,
AT3G02890, AT3G03150, AT3G03160, AT3G03180, LCAT3, AT3G03320, AT3G03620, EDA30, SAUR29, AT3G03826, AT3G03845, AT3G03847, SAUR26, AT3G03870, AT3G04000, NAC046, NAC047, GAPC1, LTL1, PEX12, IAA16, AT3G04855, AT3G04860, CYSD1, GID1A,
AT3G05130, AT3G05160, AT3G05165, AT3G01665, AT3G01675, AT3G05835, ATSK12, RCI2A, AT3G05910, AT3G01805, AT3G05980, TSC10A, AT3G06070, SAC3B, P4H2, AT3G06340, ATG8H, A/N-InvC, AT3G06670, AT3G06750, AT3G06895, U4.2, AT3G07200, AT3G01965, AT3G07350,
PUB9, AIR12, AT3G07760, AT3G02055, SCN1, AT3G08570, AT3G08630, AT3G08680, S6K2, PK1, AT3G02135, PYK10, AT3G09280, AT3G09595, RVE8, AT3G09720, AT3G09730, AT3G09850, AT3G09860, AT3G10015, AT3G10330, HB2, NAP7, AT3G10680, AT3G10720,
SAG20, TBL32, ENGase85B, PIRL9, AT3G11370, PP2CA, AT3G11420, DGD1, AT3G11760, AT3G12150, scpl16, BUG22, AT3G12320, TRFL9, DRT100, emb2742, SDRB, PIE1, AT3G12930, AT3G13040, CAX2, AT3G13430, AT3G13600, AT3G13700, PRA1.F4,
ATBFRUCT1, U6-26, AT3G13857, AT3G02805, AT3G02815, AT3G02825, NF-YA6, EXO70D3, AT3G14100, AT3G14240, FAB1B, AT3G14330, AT3G14340, AT3G14360, CYP72A11, MPK19, AT3G14840, TBL41, DJ1A, AT3G15115, AT3G15351, AT3G15356, EXPA12, SDE5, NAC3,
NAC2, AT3G15520, AT3G15760, RALF23, AT3G03345, AT3G03375, TPR2, AT3G16990, UBC32, AT3G03425, AT3G03435, AT3G03445, AT3G17100, AT3G17250, AT3G17365, AT3G17370, AT3G17680, CNGC19, AT3G17800, PYD1, AT3G03555, DAC, AT3G03615, BGLU44, AT3G18950,
MEF20, ETP1, AT3G19030, AT3G19035, AT3G19100, PREP1, PARC6, AT3G19274, AT3G19400, ZF2, AT3G20015, AT3G20300, AT3G20350, AT3G20360, AT3G20760, AT3G20820, UCNL, AT3G21140, BBX32, AT3G21320, AT3G21530, AT3G21670, SGP2, PEX22, AT3G22070,
AT3G22125, AT3G22270, TIC, AT3G22415, EDA6, KINESIN-12B, AT3G23690, AT3G04595, GAE6, AT3G23880, BLI, HSP60, GATA1, GR1, AT3G24190, AT3G24450, HSFC1, AT3G04745, AT3G04785, AT3G24670, AT3G24715, AGC2-1, AT3G25400, AFH1, AT3G25715,
AT3G25716, HMT-1, AT3G25960, AT3G26395, EIF4B1, AT3G26445, AT3G05045, AT3G26910, AT3G27030, AT3G27210, AT3G27770, KLCR2, GATL10, MYB30, AT3G29075, AT3G29190, SDR4, PHS1, P1R3, AT3G05945, MYB121, AT3G30380, ERD5, AT3G41768, AT3G06615,
PHOT1, AT3G45850, AT3G46450, AT3G07435, AT3G46540, SOS5, TIM9, TRFL1, AT3G46600, AT3G46630, PCL1, AT3G46700, AT3G47010, AT3G47020, PLC9, ASN1, AT3G47341, AT3G47370, AT3G47560, AT3G47570, AT3G47965, AT3G47980, SUO, AT3G48070, AT3G07915,
AT3G07945, NPC6, AT3G48660, AT3G48980, AT3G49115, AT3G49160, NAC062, AT3G49540, LSU3, ATG13, AT3G49710, PSK4, AT3G49810, AT3G49820, MYB77, AT3G08125, AT3G08130, AT3G08135, DWF4, AT3G50690, AT3G50790, AT3G08165, PSBO2, COR413-PM2, AT3G50845,
AT3G50850, AT3G50860, MNP, HB28, AT3G50895, AT3G50900, AT3G51000, AT3G51400, AT3G08200, AT3G51410, FER, AT3G51660, AT3G51750, AT3G51890, AT3G52060, AT3G52070, AT3G52075, AT3G08230, AT3G52105, SEX4, AT3G52285, IQD3, ABCG27, AT3G52330, SPP2,
AT3G52350, AT3G52360, AT3G52500, AT3G52710, AT3G52830, RIP3, AT3G53360, AT3G08340, LOG4, PPa4, Fes1B, AT3G53830, AT3G53840, HCEF1, AT3G54400, SRS6, AT3G08390, AT3G08395, AT3G54440, AT3G54680, AT3G55430, TPI, AT3G55700, AT3G55900, AT3G55910,
AT3G55960, AT3G56050, MRLK, AT3G56160, CAN, AT3G56290, AT3G56370, AT3G56590, SIB1, bHLH39, AT3G08815, AT3G08825, ARR9, AT3G08925, AT3G57460, CPK32, AT3G57540, NAGK, AT3G57570, AT3G57630, AT3G09025, AT3G58030, AT3G58035, SINAT2, AT3G59340,
AT3G59350, UTR6, ARGOS, AT3G59940, BGLU16, SHOT1, AT3G60410, AHL18, AT3G61260, AT3G61270, AT3G61420, PIP1A, RRP41, CRF6, AT3G61670, SDG14, MIR166b, AT3G61898, AT3G61920, IAA30, AT3G62120, LCD, ABCB21, AT3G62270, TBL6,
AT3G62400, AT3G62620, AT3G62940, TIR1, EDL3, AT3G63070, TKL, RRF, PLP9, TTA2, AT3G63510, BB, AT4G00300, BAM2, BSK3, TRM9, PYL7, AT4G03845, ADNT1, AT4G01330, ARV2, AT4G01575, WRKY47, AT4G01880, AT4G01883,
STP7, AT4G02055, PRL, AT4G02110, AT4G02540, NET1C, AT4G02940, AT4G03135, AT4G03140, GRH1, AT4G03200, XTH9, SYP123, AT4G04505, AT4G03440, AT4G03443, TPC1, CLS, UBQ11, AT4G05097, MYB74, UBQ10, AT4G05435, MYB6, AT4G09530,
AT4G09890, AT4G10370, NIP5;1, MEE53, AT4G10820, AT4G10930, UGE5, GPX6, PLDGAMMA2, AT4G11910, AT4G05945, AT4G05950, AT4G12050, SKU5, AT4G13010, CLE44, NYC1, SUVH9, AT4G13790, RALFL32, AT4G14290, AT4G14300, AT4G14350, AHL20, IAA1,
PPD1, AT4G06280, OASA1, FdC1, AT4G14900, AT4G14990, CCT2, AT4G16105, AT4G16150, AT4G16155, ATOEP16-2, TPS03, ACX1, AT4G17280, NS1, RAB1C, AT4G17540, AT4G17610, AT4G17612, CBL1, CKB2, AT4G17940, GOX3, DEG5, CIPK12,
AT4G18820, AT4G06855, AT4G18900, EDR2, AT4G19110, CYP707A1, AT4G06890, AT4G19430, AT4G19670, AAH, AT4G20830, AT4G20930, AT4G20935, AT4G21570, PRORP3, AT4G21902, AT4G21930, sks4, WRKY31, AT4G22230, AT4G22235, AT4G22250, TPPG, FZR2, GSH1,
AT4G23460, AT4G23470, AT4G23490, CHX17, AT4G07180, AT4G07185, CRF2, ARF9, ALL1, AT4G24090, AT4G24100, AT4G24110, AT4G07250, WRKY7, EMB140, AT4G24275, AT4G24310, CER2, AT4G24760, ECIP1, AT4G25030, ACP4, AT4G25070, AT4G25280, SHB1,
AT4G07385, CBF2, CBF1, RS40, AT4G25620, AT4G25690, BETA-OHASE 1, AT4G25770, AT4G25780, AT4G25980, PIRL8, AT4G26380, FIM1, VTC2, AT4G26940, SESA4, AT4G27270, AT4G27280, AT4G07805, CIP7, AT4G27610, AT4G27652, AT4G27657, AT4G27720, MIR828,
ACBP2, ULT1, AT4G28290, ABCB23, IAA11, AT4G28703, AT4G29020, AT4G29090, NAC075, AT4G29270, LCR23, AT4G29440, AT4G29930, PRHA, LCR61, AT4G30180, HA2, XTH18, AT4G30350, QWRF8, AT4G30970, MIR156b, AT4G30975, AT4G31360, AT4G31510,
CSLC5, WIN2, AT4G32272, AT4G32290, CESA1, AT4G32610, AT4G32620, AT4G33080, AT4G33120, BAK1, AT4G33440, AT4G33700, AT4G33905, AT4G33980, EDA9, HDR, AT4G34360, AT4G08985, RRTF1, BLH6, ADC2, AT4G09045, AT4G09055, AT4G34800, A/N-InvB,
ROC5, AT4G09075, AT4G09085, PIP3, AT4G35380, CLC-E, AKR2, AT4G35500, WOX13, AT4G09235, AT4G35670, AT4G35750, STY17, PLDDELTA, AT4G35985, AT4G35987, AT4G36140, AT4G36150, NAC076, AT4G36170, BEE2, AT4G36600, AT4G36700, AT4G09375, GBF1,
IRX14, RAP2.10, SPT, PLP1, MYB73, AGP18, NPY5, AT4G09665, HAT22, HKL3, AT4G38140, AT4G38340, AT4G38350, LAZ1, EXLA2, AT4G38401, AT4G38405, AT4G38410, ROPGEF1, AT4G38730, AT4G38840, AT4G09765, AT4G38860, AT4G38932, AT4G38940,
AT4G39040, RD19, APL3, AT4G39230, AT4G39235, CCR1, AT4G39360, BRI1, AT4G39420, MIPS1, MIR5658, AT4G39838, AT4G39930, AKN2, AT4G40011, AT4G40063, AT5G01070, AT5G01300, AIRP2, LECRKA4.3, AT5G01570, AT5G01750, AT5G01990, AT5G02000, AT5G02220,
AT5G02240, AT5G02480, HSC70-1, GSTL3, AT5G02960, AT5G02970, IMPA-9, LPPgamma, P58IPK, AT5G03204, DIP2, EIN2, AT5G03330, AT5G03350, AT5G03355, ATB' ALPHA, HSFA3, AT5G03890, AT5G04060, ACA3, PKS4, AT5G04460, OFP13, AT5G04830, NOL,
AT5G05430, AT5G05435, AT5G05450, ENGase85A, CPD, AT5G05840, AT5G06370, AT5G06380, AT5G06400, AT5G06570, UBP12, AT5G06740, AT5G06790, ST2A, GDH2, AT5G07730, AT5G08505, AT5G08510, AT5G08570, AT5G08580, SNRK2.1, AT5G09620, AT5G09890, AT5G01655, AT5G01665,
AT5G10120, MES5, AT5G01825, AT5G10730, KNAT4, SPS2F, AT5G01875, ASP3, EMF1, AT5G11700, AT5G11710, NDL2, LOG8, AT5G11970, AT5G12440, AT5G12900, AT5G12930, G6PD2, AT5G01955, AT5G13140, AT5G13240, AT5G02075, AT5G13400, IQD11, PAO1,
SMT1, AT5G13770, AT5G02135, RGLG2, AT5G02265, AT5G02275, AT5G14650, FDH, SAG101, AT5G02335, AT5G15220, ENODL17, AT5G15420, AT5G15430, EDL1, AT5G15500, AT5G15510, PCME, AT5G16010, GRF5, AT5G16060, AT5G16110, SYN4, AT5G16550, TOZ,
ITPK1, AT5G16920, AT5G17180, AT5G17190, AT5G02685, NAC086, AT5G17270, GAD, RGL3, AT5G17500, AT5G02765, AT5G17700, AT5G02775, AT5G02785, AT5G02795, AT5G17830, AT5G18005, AT5G02865, AT5G18030, SAUR22, SAUR23, NCBP, APRL7, AT5G18310, AT5G18340,
AT5G18404, AT5G18407, AT5G18450, AT5G18470, AT5G19070, AT5G02955, AT5G02975, AT5G03015, AT5G19100, AILP1, AT5G19190, AT5G19290, AT5G19300, CLT1, AT5G19875, AT5G19920, AT5G19970, AT5G20030, NUDX19, AT5G21105, YLMG2, PAA2, AT5G21280, ADT5, CXE18,
AT5G23535, AT5G03635, AT5G23680, AT5G23690, AT5G23820, AT5G23850, TUB8, SLAH3, AT5G24070, AT5G24870, COL4, ESE3, AT5G04205, AT5G04215, MAKR1, AT5G26731, AT5G26600, PNC2, HTA7, AT5G28010, AN3, AT5G35525, PP2C74, RVE2, GORK,
AT5G38200, RBCS2B, GRF3, AT5G39770, AT5G39785, UMAMIT40, AT5G40250, MYB23, AT5G40340, SIP1, AT5G40450, AT5G40600, AT5G40660, AT5G40670, SYN2, AT5G40855, AT5G40860, AT5G06085, AT5G41401, BEL1, AT5G41470, BTI3, AT5G42290, CML37, AOS,
AT5G42700, COR27, AT5G43260, AT5G43400, AT5G43401, AT5G43745, AT5G43870, MYA2, AT5G44065, CAD1, CRA1, GALS2, CYP707A3, AT5G45410, AT5G45660, AT5G45840, AT5G46170, AT5G46230, FLS2, U6.29, WRKY8, SSP4, AT5G46910, CKB1, AT5G47090,
AT5G47180, AT5G47190, RAB1A, ERF2, AT5G47740, PGLP2, FPS1, AT5G47900, RABA4C, AT5G47970, AT5G48200, AT5G48385, sks3, AT5G48465, AT5G48470, AT5G48900, AT5G07295, AT5G49110, AT5G07445, AT5G49680, AT5G49690, AT5G49700, FRO7, AT5G50000, AT5G50360,
AT5G50361, AT5G07635, AT5G50443, AT5G50900, AT5G51000, AT5G51010, ERD1, AT5G51260, SWI1, AT5G51670, AT5G51780, MIR4245, AT5G52070, LTI78, WRKY27, AT5G53140, AT5G07955, AT5G07995, AT5G53540, AT5G08095, HB52, AT5G54020, AGD5, HL, ATK3,
AT5G54940, AT5G54950, AT5G55530, AT5G55830, MIR156h, AT5G55840, NOI, AT5G55960, AT5G08445, AT5G56220, ATCRT1, AT5G08605, NAC099, NAP1;3, AT5G56980, AT5G57000, ckl12, AT5G57040, ABI2, AT5G08725, CIPK21, COL5, AT5G57885, AT5G57887, AT5G08815,
TIL, AT5G08830, NET4A, SNX2a, AT5G58450, CHX25, FOLK, AT5G58610, AT5G58620, ROC7, AT5G58720, DDB2, cPT4, AT5G59020, HAI1, AT5G08910, AT5G59480, MIR172e, RTFL5, RHL41, AT5G08945, AT5G59960, RIP5, TET4, AAK6,
SIZ1, AT5G08965, AT5G61120, ACHT5, AT5G61510, AT5G61590, AT5G09020, AT5G61820, AT5G61830, AT5G61950, AT5G61970, AT5G09045, ARF2, SLK2, BAG2, AT5G62280, AT5G62290, ALDH12A1, UBC3, TUB3, AT5G63240, AT5G63250, AT5G63380, AT5G63620, AT5G63640,
PDF2.5, RGLG3, SAL1, AT5G64120, EXL2, AT5G64505, TIN1, AT5G09255, ABR1, AT5G64850, DPE1, PROPEP3, AT5G65015, ANNAT2, AT5G65100, AT5G65260, RABA4a, GCL1, AT5G65290, AT5G65380, AGP7, AT5G09365, AT5G09375, AT5G65470, AT5G65520,
AT5G09455, ACR1, CHY1, AT5G65950, AT5G65990, STR18, AT5G66310, AT5G66330, AT5G66335, AT5G66340, AT5G66567, AT5G66568, PSBO1, AT5G09635, DAR3, AT5G09665, HB53, AT5G66780, AT5G66860, AT5G66910, ABA1, ALC, AT5G67140, AT5G09825, DEAR2,
AT5G09845, AT5G67220, IRX14-L, AT5G67350, AT5G67410, ZF1, BT4, AT5G67488

Transcription factor: PIF1 (phytochrome interacting factor 3-like 5)
